nephrotic syndrome type 23
Homo sapiens, Rat Genome Database disease ontology annotations

A familial nephrotic syndrome characterized by onset of proteinuria in the first or second decade of life, mesangial hypercellularity, focal segmental glomerulosclerosis, and effacement of podocyte foot processes that has material basis in homozygous or compound heterozygous mutation in the KIRREL1 gene on chromosome 1q23.1.

Identifier: DOID:0112266
Synonyms: KIRREL1-RELATED CONDITION; NPHS23
Parent terms: is a autosomal recessive disease; is a familial nephrotic syndrome
Evidence codes: IAGP association of genotype and phenotype

Genes annotated directly (1):
- KIRREL1 (kirre like nephrin family adhesion molecule 1): IAGP from ClinVar; IAGP from OMIM; IAGP from ClinVar PMID:25741868
